Coffin-Siris syndrome
Homo sapiens, Enrichr library DisGeNET

Set type: genes associated with a disease
Resource: https://www.disgenet.org

Genes (37):
- WG (Wegener granulomatosis)
- SDHB (succinate dehydrogenase complex iron sulfur subunit B)
- SMARCA4 (SWI/SNF related BAF chromatin remodeling complex subunit ATPase 4)
- CCL26 (C-C motif chemokine ligand 26)
- HLA-DRB1 (major histocompatibility complex, class II, DR beta 1)
- SDHC (succinate dehydrogenase complex subunit C)
- ITGB2 (integrin subunit beta 2)
- WNT16 (Wnt family member 16)
- MYDGF (myeloid derived growth factor)
- SMARCA2 (SWI/SNF related BAF chromatin remodeling complex subunit ATPase 2)
- SDHD (succinate dehydrogenase complex subunit D)
- HLA-DRB4 (major histocompatibility complex, class II, DR beta 4)
- TGFB1 (transforming growth factor beta 1)
- TNF (tumor necrosis factor)
- BANF1 (barrier to autointegration nuclear assembly factor 1)
- FASLG (Fas ligand)
- IL10 (interleukin 10)
- SMARCE1 (SWI/SNF related BAF chromatin remodeling complex subunit E1)
- IL5 (interleukin 5)
- MMP2 (matrix metallopeptidase 2)
- ARID2 (AT-rich interaction domain 2)
- PTPN22 (protein tyrosine phosphatase non-receptor type 22)
- PREP (prolyl endopeptidase)
- ARID1A (AT-rich interaction domain 1A)
- PHF6 (PHD finger protein 6)
- ARID1B (AT-rich interaction domain 1B)
- FAS (Fas cell surface death receptor)
- IL25 (interleukin 25)
- SMARCB1 (SWI/SNF related BAF chromatin remodeling complex subunit B1)
- FAM3C (FAM3 metabolism regulating signaling molecule C)
- IL17RB (interleukin 17 receptor B)
- SMARCA1 (SNF2 related chromatin remodeling ATPase 1)
- LTBR (lymphotoxin beta receptor)
- CPED1 (cadherin like and PC-esterase domain containing 1)
- MMP9 (matrix metallopeptidase 9)
- TGFB2 (transforming growth factor beta 2)
- SOX11 (SRY-box transcription factor 11)
